Organism: Rattus norvegicus
Source: Gene Ontology annotations
Aspect: biological process
Evidence codes: IDA direct assay; IEA electronic annotation; ISO sequence orthology

Genes annotated directly (6):
- Col6a1 (collagen type VI alpha 1 chain): acts upstream of or within, ISO
- Drgx (dorsal root ganglia homeobox): acts upstream of or within, ISO
- Enpp1 (ectonucleotide pyrophosphatase/phosphodiesterase 1): involved in, ISO
- Ifng (interferon gamma): involved in, IDA PMID:7715823
- Tmc7 (transmembrane channel-like 7): involved in, IEA; ISO
- Trpv1 (transient receptor potential cation channel, subfamily V, member 1): acts upstream of or within, ISO

Further genes annotated to more specific terms (298):
Adgrv1 Alms1 Ankrd24 Aqp4 Arrb1 Asic2 Asic3 Atp2b2 Atp6v0a4 Atp6v1b1 Atp8b1 Axin1 Bace1 Barhl1 Birc5 Bsnd Cabp2 Cabp4 Cacna1d Cacnb3 Casp3 Ccdc154 Ccdc50 Cdc14a Cdh1
Cdh23 Cdkn1b Cdkn2d Ceacam16 Cemip Chd7 Chrna10 Chrna5 Chrna9 Chrnb2 Clic5 Clrn1 Clrn2 Clrn3 Cntn5 Coch Col11a1 Col11a2 Col1a1 Col2a1 Crym Cxcl12 Cxcr4 Dcdc2a Ddit3
Diaph3 Elmod3 Eps8l2 Epyc Espnl Eya4 Fam107b Fbxo11 Fgfr1 Fmr1 Fyn Fzd4 Gabrb3 Get1 Gjb6 Gjc3 Gpx1 Grap Grin2b Grm7 Grm8 Grxcr1 Grxcr2 Hexa Hexb
Homer2 Hoxa1 Hpn Htr2a Htr7 Igf1 Ikzf2 Il18 Itga2 Kcna1 Kcnk2 Kcnk4 Kcnma1 Kcnq1 Kcnq2 Kcnq3 Kcnq4 Kiaa0319 Kit Large1 Lhfpl4 Lhfpl5 Loxhd1 Lrig1 Lrig2
Lrp2 Map1a Marveld2 Mbp Mecp2 Minar2 Mir100 Mir106a Mir106b Mir107 Mir125b1 Mir125b2 Mir130a Mir130b Mir140 Mir141 Mir146a Mir146b Mir148a Mir148b Mir151 Mir152 Mir15b Mir16-2 Mir17
Mir181a-1 Mir181a2 Mir181c Mir181d Mir182 Mir183 Mir193b Mir195 Mir199a2 Mir200a Mir200b Mir200c Mir203 Mir205 Mir206 Mir20a Mir20b Mir22 Mir221 Mir222 Mir23a Mir23b Mir24-1 Mir24-2 Mir25
Mir27b Mir28 Mir296 Mir298 Mir29a Mir29b-3 Mir29b1 Mir29b2 Mir301a Mir30b Mir30d Mir31 Mir322 Mir322-2 Mir324 Mir326 Mir331 Mir338 Mir342 Mir345 Mir34a Mir34c Mir361 Mir383 Mir409
Mir429 Mir451a Mir455 Mir487b Mir497 Mir532 Mir542 Mir542-2 Mir542-3 Mir652 Mir671 Mir676 Mir711 Mir762 Mir770 Mir92a1 Mir92a2 Mir93 Mir96 Mir99b Mirlet7a-2 Mirlet7a1 Mirlet7c-2 Mirlet7d Mirlet7g
Mkks Myc Myh1 Myh14 Myo15a Myo1a Myo3a Myo3b Myo6 Myo7a Myo7b Nav2 Ndufs4 Nherf1 Nherf2 Nipbl Npr2 Ntrk1 Otoa Otof Otog Otogl Otos P2rx2 P2rx4
Pawr Pcdh15 Pdzd7 Pgap1 Phf24 Piezo2 Pjvk Pkhd1l1 Pomgnt1 Pou3f4 Pou4f2 Pou4f3 Psap Ptprq Rab3a Rest Ripor2 Ror1 Rpl38 Scarb2 Scn10a Scn11a Scn1a Scn8a Scn9a
Serpinb6a Serpine2 Shank3 Six1 Slc12a2 Slc1a3 Slc26a5 Slc4a7 Slc52a3 Snai2 Sobp Sod1 Sox2 Spns2 Spry2 Sptbn4 Srrm4 Strc Stx4 Tbl1x Tbx1 Tbx18 Tecta Tfap2a Thrb
Tjp1 Tlr4 Tmc1 Tmc2 Tmem120a Tmem63b Tmem87a Tmie Tmprss3 Tmtc4 Tnf Tprn Triobp Trpa1 Tshz3 Tspear Tub Ush1c Ush1g Ush2a Usp53 Wfs1 Whrn

GO term: sensory perception of mechanical stimulus
The series of events required for an organism to receive a sensory mechanical stimulus, convert it to a molecular signal, and recognize and characterize the signal. This is a neurological process.
Identifier: GO:0050954
Synonyms: mechanosensory perception; perception of mechanical stimulus
Parent terms: is a sensory perception
Child terms with annotated genes: sensory perception of sound (258); detection of mechanical stimulus involved in sensory perception (57); sensory perception of touch (11)
